# PA2G4 (proliferation-associated 2G4)

Organism: Homo sapiens
Source: ChEA3 tissue library, brain
Content: genes co-expressed with the factor in samples of this tissue

Co-expressed genes (300):
RANBP1, RPL36, RPL35, CTB-63M22.1, TYMS, RPS28, RPL10A, RPS13, TMA7, RPS21, ANP32B, RAN, RPS17, SNRPD1, RPL14, SNRPF, SNRPD3, RPS2, EEF1B2, NME2, RPS23, RPL11, RPSA, RPS26, RPL12,
LSM4, BTF3, FBL, RPL27A, RPS3, ZNF90, RPS16, PABPC1, YBX1, RPL32, POLR2L, DEK, RPL38, RPL7A, HNRNPAB, RPL12P38, RPLP2, GATC, RPL19, HNRNPM, UBE2I, NACA, NUCLEOLIN, RPL23A, RPL28,
HINT1, RPL30, RPL24, FAU, RPL35A, RPL27, RP11-621K7.1, PTMA, SERBP1, LOC102724594, AC016739.2, RPL22, EIF5AL1, PSMA7, TMEM258, RPS25, NDUFS6, RPL13, ANAPC11, LRRC75A, RP11-452G18.2, RPS6, RPL6, RPL36A, RPL36AL,
AC006386.1, AC012005.1, RPL17, RP11-36C20.1, NACA4P, RPS20, TKT, NME1, SNRPC, RPS10, MIF, IGF2BP1, AC090498.1, RPS12, HNRNPD, PTBP1, SNRPB, SRSF7, TOMM5, RPS15, SERF2, C1QBP, CENPV, RPS5, RPL37A,
AC010970.2, PRICKLE4, RPL18, RPL18A, EIF3CL, NPM1, RP11-864N7.2, RPS7, ATP5MG, PCNA, MRPL11, RP11-691N7.6, EIF4A1, RPL23, PDCD5, HMGN1, SNRPD2, UBA52, MRPL14, PIGL, AC018738.2, UBE2S, DCTPP1, RPLP0, RPS29,
RPS18, RPS8, RPL17-C18orf32, RPL41, SELENOH, RACK1, TXNDC17, COX5A, RP3-476K8.4, FAM110A, RPS12P5, HMGB1P5, RAD9A, RPLP0P2, TOMM6, H4C3, SRSF9, DUT, PRMT1, SNRPA, TIMM8B, RP11-314A20.1, H2AC18, STAB1, MRPL51,
RSL1D1, NDUFC2-KCTD14, H3C12, DHFR, ROMO1, CDT1, GMNN, RBM3, RPS24, TIMM10, IGDCC3, GCSH, AC000089.3, PRDX4, SRM, NDUFA6, RPL31, H3-3A, GINS2, MMACHC, CIMIP2A, CHCHD1, ANKRD19P, RPL37, RPL26,
PCBP1, COMMD4, ID3, PRELID1, ATP5MC3, RPS28P7, TIMM13, NME4, P2RX5-TAX1BP3, POLR2E, SUMO2, GADD45GIP1, RPL8, CCT5, MDK, KIR2DS1, DTYMK, EIF2S2, CENPH, UBL5, FUS, RPL10, NASP, RPS19, APRT,
RP11-247C2.1, MRPL57, RP11-470B22.1, NAMPTP3, SNRPG, TUBB4BP1, NTF6B, ECI1, MRPS24, RP11-61D1.2, RP4-785J1.1, AHCY, CTD-2248H3.1, PCBP2, GTF3C6, AC024361.1, HES4, MGAT2P1, KRTAP4-2, RPL35AP4, ODC1, PSMA6P3, RP11-197B12.1, RP11-450H5.4, RPEP6,
RP11-989E6.1, RBMY2EP, RP11-192B18.1, RP11-507A3.1, RP13-644M16.4, RP11-114H7.3, RP11-433B3.1, H2AC20, CT47A10, CT47A2, CT47A3, CT47A4, CT47A5, CT47A8, CT47A9, SNRPGP7, AB019438.66, RP11-226F19.1, CBX3, AC126407.1, CTC-369M3.1, PHB2, OR1M4P, AF238378.7, RP11-344N17.2,
RP11-790I12.4, RP5-1014O16.10, VN1R74P, GS1-541M1.2, RP11-133L14.2, MRPS35P2, RP11-42I10.3, RP13-77O11.11, COX7C, IGHV3-37, IGKV2D-19, RP5-824H1.1, RP11-712C7.2, RP11-109F19.1, IGLVVI-22-1, IGHVII-43-1D, CTC-360J11.6, PSMB2, MTND4LP10, MCM4, MTND3P7, RP4-663N10.3, OPN1MW2, TAF9P1, TAF9P2,
CDRT15P5, AC007274.5, RBMY2AP, RP11-144A16.4, OR5BM1P, RP11-421N10.1, RP11-111E14.2, RP11-1137G4.5, GU182352.4, ATG4AP1, RP11-265D20.1, RP11-266I3.7, ATP6V0E1P4, IGHV7-34-1, RP11-815D16.1, RP11-290L1.7, RP11-864G5.8, TRAPPC2P5, ABC8-43014700C16.1, UBE2V1P4, RP1-197J16.2, COTL1P2, OR4B2P, RP4-655L22.5, RP13-324D24.1
